# SLCO2B1

Organism: Homo sapiens
Source: miEAA, NPInter mature

microRNAs (18):
- hsa-miR-224-3p
- hsa-miR-9-3p
- hsa-miR-485-3p
- hsa-miR-365a-3p
- hsa-miR-2861
- hsa-miR-377-3p
- hsa-miR-548s
- hsa-miR-148a-3p
- hsa-miR-545-3p
- hsa-miR-148b-3p
- hsa-miR-431-3p
- hsa-miR-3120-3p
- hsa-miR-659-3p
- hsa-miR-421
- hsa-miR-3160-3p
- hsa-miR-597-5p
- hsa-miR-152-3p
- hsa-miR-532-3p
